Organism: Caenorhabditis elegans
Source: WormBase phenotype annotations

Genes whose perturbation gives this phenotype (1):
- unc-82 (Protein kinase domain-containing protein): (allele) WBPaper00035423; (RNAi) WBPaper00035423

Further genes annotated to more specific terms (1):
unc-89

Phenotype: M line variant
Animals exhibit variations in the form, structure or composition of a planar structure within the muscle sarcomere which lies midway within the thick filament (A) band, attaching to the plasma membrane at its base and running up towards the inward surface of the myofilament lattice, compared to control animals (Wormatlas).
Identifier: WBPhenotype:0001891
Parent terms: is a body wall muscle sarcomere morphology variant
Child terms with annotated genes: M line absent (1)
